Organism: Homo sapiens
Source: Harmonizome dataset MiRTarBase microRNA Targets
Set type: microRNA
Association: target gene-microRNA associations from low-throughput or high-throughput microRNA targeting studies
Measurement: association by data aggregation

Genes (704):
MKI67, LSM14B, RIMKLA, MNS1, NUCB2, NCEH1, IL17RB, ACSF3, ENC1, IGF1R, OSBPL6, CDKN3, NDE1, SAP30, ANKRD6, RNFT1, LRIG1, SLC16A6, THEM6, PTBP2, USP54, DNAJC19, NKRF, WWC3, RNF26,
HIBADH, RACGAP1, SOWAHC, LRRFIP1, MELTF, WDCP, CDCA4, CENPE, CDC50A, ZNF385B, GPSM2, ZNF165, SMC4, TEX30, CCDC174, TMEFF1, PPAT, SLCO3A1, ALDH5A1, DNAJB5, CMPK1, SNRPD1, GNRH1, APPL1, UGT8,
AKAP7, FAAP20, KAT2B, CAMK4, CKLF, LHFPL6, GEN1, INSIG1, FBXO25, SIRT1, TMEM169, GABPB1, ANAPC15, CUL5, SLC48A1, ATG4A, SERTAD4, HBEGF, POFUT4, EGR1, SCMH1, LYRM7, G2E3, CDKN2D, TRPC1,
AGL, FOS, TMTC3, PDLIM3, TDG, SOAT1, RFC4, SAYSD1, PARN, RAB23, KIF24, NOL12, PIM1, AGO2, SGCB, LEAP2, EME1, KIF5B, IL6ST, NOB1, KIF23, TPM4, ARL2BP, BARD1, DSN1,
IL1R1, TOR1B, ERICH5, CLK4, CD83, FOXA1, ZMAT3, KCNS3, CENPA, HYCC2, UCK1, UBE2V2, TRIB3, LIPA, ZNF114, RADIL, NCOA3, CHST12, ZNF45, RNF6, PLAGL2, CHM, FOXD1, BRCA2, WDR47,
EMC7, CCNY, MACIR, CREBL2, C18orf54, HES6, TBC1D31, RAD54B, NAA20, ZNF226, ARFGEF1, DEAF1, DCP1A, TICRR, CRLF3, ZBTB6, USP12, ST3GAL6, SEC23B, HESX1, MANF, KIF18A, LOC81691, PRNP, SLC35G1,
FNDC3B, NRG4, DHFR2, C17orf58, HAUS3, MRPL43, MSH6, FAM241B, PPP1CA, TIFA, PLEKHF2, SEMA4D, RFWD3, EPDR1, RAB3B, PSMD6, RTKN2, IL1RAP, ENTREP1, SLC7A11, ATAD2, RECQL, IQCC, OPA1, BTC,
CCL3L3, FBXO36, SPAG9, EEF1A2, DDX50, KNL1, COPS7A, ID2, LARS1, C1orf198, C1QTNF3, CTCF, ERCC6L, PCOLCE2, ARHGAP19, HSPA2, HINT3, TTPA, SYNGR1, DBF4B, TNFSF13B, KLF10, TOPBP1, PAK6, SLC35B4,
AP1S2, MEIS2, ELOVL5, TRIM23, HMMR, ACTR2, ATP5MG, UBE2D1, ZDHHC23, PERP, PASK, CDC7, VXN, NT5M, SCRN3, CORO2B, UBASH3B, ECT2, EFCAB11, MED22, SLF1, NKX3-1, RAB6C, SLC68A1, E2F8,
SLC39A9, SIX4, TFCP2L1, MIPOL1, PMF1, MIS18BP1, ZNF519, ZBTB18, LGMN, CILK1, HAS3, UACA, LRRFIP2, CTH, CRK, PLK4, KCTD15, RNASE4, TAF9B, INIP, ELOA, DST, PKP4, RBP7, AKAP11,
ARHGAP29, RHOBTB3, VASH2, RAB27A, MSN, MCAM, ARHGAP11A, MT1F, DNAJB9, ARL4C, B4GALT6, EAF1, SMC2, EAF2, EFNB2, PHTF2, PLS3, FBXO4, UPP1, MCM10, GATM, RET, CHML, PLOD1, EXTL2,
IRAK1, PLCE1, PRIM1, LIMS1, TMTC4, KIF20B, EDRF1, ENTPD7, HYCC1, PRPF38A, ZNF443, SNX13, PHTF1, LRRCC1, GATAD1, FAXC, SEC24D, RAB11FIP2, FGF2, MCM6, HNF1B, GINM1, KBTBD11, COQ3, EPS8,
TDP1, DIMT1, BRCA1, GPR19, NEDD1, SACK1D, KCNMB4, PAFAH1B1, TCF7, C9orf163, LRP8, TBL1X, MAD2L1, B3GNT5, STK3, DEK, KIF15, BMPR2, ARHGEF40, CCDC150, ATAD5, CCDC121, NAB1, IRAK4, ANG,
TMEM200B, ALDH9A1, CYP24A1, USP14, TRPV1, ZNF611, ORC1, PAWR, FAM241A, ZNF215, OBI1, NUDT15, HSPBAP1, FBXW2, POLA2, CEP19, TCFL5, MTMR12, KIF5C, CLVS1, CLIP4, MTSS1, PIGX, CIB2, MYB,
HOXA13, NSD2, CCDC47, RB1, SH2B3, APC, WWC2, MIB1, UBE2W, L2HGDH, MIS12, TRIM59, CTNNBIP1, NIPA1, SLF2, MMP20, ATF1, SMARCB1, EMC1, XIAP, NEIL3, TCHP, DYRK1A, SLC26A2, SAMHD1,
WNK1, TTF2, PPP1R12A, RDM1, CDC20, BBOF1, TROAP, BLM, CENPI, PPP1R26, COBLL1, SLC25A51, SKA1, HACD3, ITGB1, GFOD1, DLGAP5, LMAN1, OSBPL8, BIVM, PARM1, SLC46A3, TMPO, ATG10, ZNF200,
NSF, AASDHPPT, SLC16A7, ELL2, PIF1, DHCR24, ATP6V1G1, RAB8B, FIRRM, SLC39A8, FZD4, RAB2A, IFNLR1, SS18, RSRC1, CREBZF, STIL, MDM4, SLC25A40, IQGAP1, PPP2R3B, CENPF, MAN2A2, MAPK9, SGPP1,
RMI1, FBXO5, IL15, KLHL8, CEP55, CIT, SRD5A1, PCGF5, TBC1D22B, INPP5F, TMED10, OTUB2, CHSY3, ZMYND11, FAM171B, LAMTOR5, CCZ1B, NCBP1, SLC35F3, MPZL1, SERAC1, DTL, FAM20B, NPHP3, CEMIP2,
PGM3, LMNB1, ARHGEF26, ZNF184, NPTXR, CNTNAP3, SLC19A2, PRICKLE1, PRKD3, KIFC1, POU2F1, SARAF, PRADC1, UNG, SLC39A1, ZDHHC2, KLHL23, CCZ1, NMU, TTK, HOXB9, EML1, GAB2, ZNF248, PRDM4,
FADS1, DLG5, ZNF449, MRPL13, IRX4, CCDC14, KIF14, ATAD1, RAP1GAP, SFR1, XK, HJURP, ITGAV, MAP1LC3B, ROPN1L, NAA50, MXI1, FEN1, FZD7, UBE2D2, IGDCC4, MTERF3, RACGAP1P1, ERCC3, CMTM6,
SPTBN1, BUB1B, LIN9, KCTD12, THBD, STX7, TOP1, ELOVL1, MTRFR, ZSWIM3, PSRC1, IMPA1, ZIC5, ASPH, C1D, FAIM, KDM4D, ZNF267, MRTFB, PRIMPOL, CNEP1R1, CENPK, SPCS3, CLSPN, PARP16,
LARP1B, DICER1, ANAPC10, CHPT1, MOAP1, CSGALNACT2, SMARCA2, SNX10, PPP1CB, EIF2AK3, GULP1, NLK, RAD51, PITPNB, SLC16A14, ERMP1, TRAIP, BORA, CCNO, DNAJB4, CASP7, ZBTB14, NUCKS1, FZD1, OSBPL10,
FERMT1, NBN, IL7, TOR3A, DEGS1, USP1, GPC4, APOLD1, KIF20A, ZNF701, GALNT12, NCAPH, NOD2, CDC14A, MEX3B, PRPS2, TICAM2, TRIP13, PHF6, ZBTB10, RPAP2, RAD21, NOXO1, TMTC2, STAMBPL1,
DDX3X, GPR180, NUFIP1, TMEM200A, EPM2A, CLK1, NUF2, AHSA2P, PODXL, ASPM, DEPDC1, MTDH, ZFP30, ZBTB33, TMEM106A, OGFRL1, SLC1A4, TENT4A, PSMC3IP, FAM222A, ZNF652, CCSAP, METTL9, MCM3, THOP1,
TJP2, TOR1AIP1, PTS, CFL2, ZFP1, UBL3, ALCAM, PABPC4, BCOR, RADX, MRPL50, PIP4K2B, RPS6KB1, CPSF6, PHF10, KHDRBS3, PPARG, BCL2L13, UVRAG, PTPRE, CD164, GPANK1, GPR37, TRIM68, REEP1,
SH3BP4, ANLN, MAP6D1, BCL2, ADGRG6, ZNF346, WNT3, HYLS1, ABCB10, ASRGL1, CKAP4, VPS13C, NFKBIZ, FBN1, SPRY4, TNFSF12, B3GALNT1, DIS3L, RAB1A, PRKAR1A, ID1, CEP128, CLN6, RNASEL, CCDC15,
GCH1, RUFY3, PCSK9, SEPTIN10, NMI, ACADSB, SGO2, LMNB2, ZNF230, AP3M2, ACVR2B, BRIP1, IDI1, FUBP1, TUBGCP3, CKAP2L, RIC8B, STAM, ALG10, ZNF85, HASPIN, CHD7, PRSS23, CLSTN1, AMMECR1,
TMEM164, PLAU, ZNHIT3, BBS7, CCNE1, CGNL1, CDK14, USP18, PIGM, CA8, ENPP4, MDC1, CADPS2, HADH, RAD1, PGAP4, CDKN2A, CUZD1, RAB40B, NREP, MACF1, GAS2L3, HOXA10, SCD, DBT,
ZNF273, COCH, SLC71A2, MCM9

Gene set: hsa-miR-215-5p
Link: http://mirtarbase.mbc.nctu.edu.tw/php/detail.php?mirtid=MIRT006340
